# Klf1 (Kruppel-like transcription factor 1 (erythroid)) (part 1 of 2)

Organism: Mus musculus
Source: TFLink, small- and large-scale evidence

Targets (5613):
Rpl7a, Dsel, Ift80, Gtf3c5, Med22, Tubb4b, Zfp664, Phtf2, Tm9sf4, Cert1, Ttll4, Cds2, Plekhj1, Gon7, Zfat, Dus1l, Hnrnpf, Cyth3, Tpp2, Adarb1, Il1rap, Zeb2, Mpst, Rwdd1, Rcan3,
Map2k5, Gm43720, Osgin1, Zfp696, Ninl, Slx1b, Cntrob, Klhl10, Tmem151a, Bcl2l2, Mex3a, Nadk, Cipc, Tusc1, Ssx2ip, Fbxo7, Noc2l, Rnf185, Gipc1, Galnt4, Rarg, Tprn, Slc25a29, Men1, Crbn,
Ahcy, Chd2, Mettl9, Samd14, Ythdf3, Dennd4a, Vangl1, Rnaseh2b, Espl1, Eef1g, Capn1, 6430550D23Rik, Slc25a22, Znrf3, Atp6v1h, Tab1, P4hb, Slc7a6, Dck, Hexb, Rab5b, Bhlhb9, Myh9, Slc39a13, Itga2b,
Atad2, Cecr2, Epg5, Qki, Exoc8, Pacs2, Akip1, Btbd6, Haus2, Sugct, Plxnd1, Eif5b, Sanbr, Ly6g6c, Slc7a5, Tecpr1, Sdhd, Fbln2, Tent5a, Ndufa10, Twf2, Rhbdd3, Arcn1, Adprs, Dhps,
Thap12, Cog5, Zbtb14, Zwilch, Klhdc9, Stard7, Slc9a1, Mau2, Fbxl3, Usp6nl, Dennd10, Ric8b, Cdc37l1, Rbm17, Vapa, Ccdc34, Cgrrf1, Letm2, Spta1, Leng8, Tmed5, Rbbp5, Adsl, Atp6v1c1, Acox3,
Hps1, Pcmtd1, Slco1a7, Myo9b, Dhrs13, Rgcc, Mfap3l, Tmem60, A630095N17Rik, Lysmd4, Rcor2, Jarid2, Ighmbp2, Pomt1, Thra, Atp11b, Mbnl1, Pisd, Rnf31, Idh1, Dkkl1, Nfat5, Edc4, Pigf, Usf2,
Hic2, Mapkapk3, Mus81, Cyb561d1, Tulp3, Dclre1c, Rfx3, Dock9, Tubb6, Bag5, Dapk2, Fam3c, Zbtb11, Dcaf11, Gch1, Klhdc8b, Gid4, Nckipsd, Prkn, H2ac15, Stom, Dexi, 2210016L21Rik, Fads2, Fyn,
Pak6, Atp5pd, Dnajc14, Atp5if1, Rangap1, Bcap31, Rdh14, Hdac5, Ap1b1, Ampd2, Emc7, Gm27029, Tgif2, Dlgap5, Rcan1, Ttc7, Cysrt1, Eif4g1, Nt5c2, Rpl30, Chmp2b, Psmd8, Sacs, Nktr, Ep300,
Ndrg3, Pigyl, Pank3, Gnptg, Cmtm6, Gosr2, Mcph1, Tpm3, Tepsin, Zfp219, Dop1b, Hba-x, Ipo13, Zbtb1, Cnpy3, Xrra1, Rrad, Rabggtb, Luc7l, Akap8l, Ndufa5, Prdm10, Eif4e, Usp5, Mbd6,
Casp3, Ntaq1, Saal1, Fnip2, Slc35b4, Nudt18, Eif2b1, Rrp1, Dennd6a, Hnrnpa2b1, Tmem150a, Slc9a5, Rabl6, Hps3, Atxn7l3, Galns, Arhgap23, Ndufa6, Blm, Dolpp1, Nfe2l2, St3gal6, Ctsc, Zc3hav1l, Cd9,
Ppan, Pik3r3, Alkbh7, Ubac1, Rmnd5a, Zfp398, Trim11, Ccdc74a, Bid, Vkorc1l1, Tpx2, Bnip3, Pon2, Slc25a42, Pck2, Bag4, Actl6a, Khk, Ubqln1, Rrm2b, Rbm4b, Pcyox1, Cdca5, Septin10, Gm28557,
Klf3, Sumo2, Sowahc, Mcmbp, Gabarapl2, Gm42957, Vps13a, Nde1, Zfp784, Lrrc57, Hypk, Bivm, Abat, Fads3, Kif13a, Mtmr3, Mrpl20, Lpcat1, Ap4m1, Mrpl47, Vps45, Gps1, Rgl1, Gas2, Gusb,
Tfb2m, Armh1, Sf3a2, Cnppd1, Lonp1, Ddx17, Stmn1, Dbp, Trmo, Slc9a3, Rnpc3, Emc1, Gm21738, Lyrm9, Kctd9, Atg2b, Fbxw5, Inpp5k, Vpreb1a, Ywhab, Mrnip, Trappc8, Insig1, Gtf3c1, Bet1,
Cibar2, Mcm2, Mrfap1, Sumo3, Folr1, Slc22a23, Jade1, Polq, Ssrp1, Gm10715, Wdr73, Acsl1, Slc35a4, M6pr, Syf2, Ddr1, Cib1, Prxl2a, Lcp1, Uck2, Dnase2a, Hsf4, Hspa9, Limk1, Tcf4,
Trrap, U2af1, Txnrd1, Gm20661, Abcc10, Pdia6, Bhlha15, Dbn1, Ptges3l, Selenof, A930004D18Rik, Banf1, Rabgef1, Rnf181, Atosa, Samd4, Lrrfip2, Nol8, Sbds, Paxbp1, Rad17, Prc1, Agfg1, Syndig1, H1f2,
Yjefn3, Eif3g, Tnks, Gemin7, Gsn, Sipa1l1, Sdhb, Ogg1, Wnk1, Chek1, Kcnn2, Lin52, Swap70, Fgd6, Rassf3, Vps13b, Stk3, Snx17, Dguok, Scyl2, Cryzl1, Bad, Rnf114, Myc, Coasy,
Pklr, Tada3, Yme1l1, Cdk2, Tmem9b, Prickle1, Stxbp2, Rer1, Tmem33, Acsl4, Atp6v1g1, Mrps15, Zfp62, Pnpla6, Dctn4, Hacd3, Orc4, Ywhaz, Nup210, Cul5, Slc25a35, Map2k7, Rnf20, Bcl7b, Tor1aip1,
Trim28, Myo7b, Katnbl1, Slc22a4, Rps6ka5, Mob1a, Wwox, Syt12, Rasa1, Prrc2c, Abhd2, Gm21992, Hibadh, Abhd11, Ddx39a, Sc5d, Fam229b, Ccdc97, Cstb, Zfp747, Rps23, Paqr6, Dhrs7, Atox1, Uimc1,
Cptp, Pcnx4, Elp3, Smpd2, Tex9, Tyw5, Slc52a2, Skp1, Ppcs, Rfk, Pelp1, Noa1, Ubap2, Tmpo, Zfp292, Ctr9, Shmt1, Sigmar1, Mlf2, Cep44, Dyrk1a, Arfgap1, Sod1, Cndp2, Ptpn7,
Eprs1, Ccnb2, Pcolce, Zfp786, Trib3, Kctd2, Zfp213, Phkb, Kdm4b, Ndc80, Galnt2, Tacr2, Mpc2, Tsfm, Gadd45a, Pcolce2, Deaf1, Psmd2, Dbil5, Nedd4l, Ccdc43, Cenpk, Sphk2, Mef2a, Mfsd6,
Ralbp1, Kcnc3, Ube2h, Hr, Nudt1, Ckap2, Cnpy4, Trim21, Coa8, Ddx59, Tob1, S100pbp, Mdh2, H2ac7, Prkab1, Mia3, Hsdl1, Mob3a, Rragc, Srsf2, Dnmt3b, Cdk2ap1, Paxip1, Tmx1, Slc18b1,
Dctn6, H2ax, Prpsap2, Usp4, Sp2, Xpo1, Nenf, Calcoco1, Bclaf3, P2rx4, Pip4p1, Gin1, Nr1d1, Tut1, Mcee, Mis18bp1, Etfb, Prelid1, Ndfip1, Mtco2, Cdipt, Gnpda1, Mgat4b, Slco4a1, Golga1,
Ccin, Pdss1, Slc25a39, Ibtk, Htra2, Kcnk5, Mphosph9, Prkcsh, Scamp3, Dnajc11, Ccz1, Eif2ak4, Kif14, Tmem86a, Txndc5, Reep5, Elac2, Mutyh, Slc35e2, Phf2, Serinc5, Cript, Enoph1, Prdx6, Dtwd2,
Epn1, Nsun2, Me2, Bcs1l, Rbbp7, Usp29, Frmd4a, Rbm39, Gemin4, Pnn, Rab4b, Mms19, Eif1ad, Vps16, Slc29a1, Rps20, Grk4, Xpc, Ocel1, Med9, Cenpb, Mboat1, Tmub2, Foxred1, Bola1,
Pdcd4, Dctn1, Map7d1, Pcid2, Rrp1b, Mdm2, Myo1g, Agpat2, Jmjd6, 4930558K02Rik, Csrp1, Lig1, Golga7, Slc19a2, Magt1, Kiz, Nfyc, Lpar5, Ints2, Elovl6, Tyro3, Rcc1, Polr2c, Cdk12, Inpp4a,
Ube2f, Ttll5, Gtf3c3, Hdac4, Taf6, B4galt5, Mef2d, Slc66a3, Utp3, Taf10, Qsox2, Ndufb3, Eif2s2, Med6, Zdhhc24, Cfap61, Tpcn1, Pygo2, Hspb9, Wdr7, Smc3, Mgst3, Slc16a10, Ift46, Nrbp1,
Pkm, Rab12, Usp12, Dis3, Lpxn, Lactb2, Ttc33, Psmd7, Sec23a, Rex1bd, Gm10722, Luc7l2, B4galt1, Tmem179b, Slc6a3, Arhgef28, Ggnbp1, Pcgf5, Zbtb48, Gm9776, Fxr1, Mst1r, Dhrs3, Diaph3, Dhodh,
Ipo7, Coq10b, Ccnt1, Rnd2, Dusp12, Yipf6, Kdm5c, Dhdh, Sema6c, Rhbdf2, U2af1l4, Cdan1, Tor1aip2, Ammecr1l, Mgat2, Vps36, Tom1l1, Bcas2, Atp8b3, Tle6, Slc35f6, Brd3, Tomm6, Naa30, Rlim,
Acap2, Pdp1, Eif3e, Stag2, Garem1, Irf2, Bin2, Wars2, Rassf7, Fbrsl1, Psmb2, Tmem123, Lrp8, Pds5b, Golim4, Trir, Slc4a2, Mrps10, Ift140, Riok3, 6430548M08Rik, Mob3c, Zxdc, Syne3, Gm21985,
Tmem143, Slc12a5, Iqsec1, Mast3, Tgs1, Mpp2, Prpf40b, Tbc1d9, Nxf1, Dnhd1, Utp15, Calr, Rab2b, Stat5a, Cdca7l, Tcf19, Spg21, Rbsn, Vps4a, H2ac23, Stk11ip, Gpr146, Rfxank, Sec24c, Zfp335,
Arpc3, Gfra4, Xpr1, Samhd1, Pex3, Mcm10, Cnot9, Nradd, Unc13d, Zcchc14, Nfrkb, Mrpl44, Ulk1, Ifi35, Slc11a1, Sh3bgrl3, Rasa4, Ebpl, Atp6ap1, Lcor, Trmt10c, Nolc1, Ern1, Zmym2, Gltp,
Rassf1, Rgs11, Procr, Mga, Sh2b3, Ext1, Faf2, Hacl2, Cdpf1, Paics, Ints6, Gatad1, Cct7, Map2k1, Chst12, Tmem94, Sugt1, Tmem175, Mepce, Eloc, Six5, Mrps18b, Uap1l1, Ube2z, Czib,
Ubn1, Kmt5c, Hsp90aa1, Clba1, Etfa, Uhrf2, Gapdh, Cstf3, Phlda1, Col5a3, Pgghg, Smarcd1, Itsn1, Pten, Rps29, Slc25a4, Acly, Ccnd2, Tmem59, 1700003F12Rik, Lcmt2, Lrrc49, Map4k3, Marchf9, Atp5f1e,
Rtn4, Eapp, Snx31, Snx8, Arl8a, Cops7b, Skic3, Nop14, Gpatch8, D5Ertd579e, Ttl, Tmem238, Ddx50, Olfml2a, Arl3, Ybx1, Gm28051, Gpd1l, Pxmp2, Nsmaf, Gpr155, Ankib1, Vps26c, Gstt1, Gcnt1,
Malsu1, Mid1ip1, Ldb1, Gm49486, Tmem221, 1700064H15Rik, Bbs9, Rnf38, Cln6, Aktip, Timm8a1, Zc3h10, Pygb, Hipk2, Mier3, Zcchc17, Tdrd3, Osbpl8, Marf1, Lratd2, Egln2, Rbm7, Rpl34, Vcpip1, Clk4,
Nucks1, Glt28d2, Katnal1, Pxt1, Palm3, Cactin, Prdx2, Traf2, Hspa8, Hnrnpr, Kdm1b, Socs7, Donson, Smg7, Gtpbp2, Evi5, Slc30a10, Phf13, Atg4d, Rad54l2, Phc2, BC049762, Rpl31, Zfp691, Tpm2,
Atp10d, Tmem223, Anln, Tmem109, Cep104, Tent5c, Creg1, Rps19, Arsa, Chchd5, Ebag9, Fank1, Ppp1r7, Morf4l1, Grap2, Ssr3, Wdr62, Ppp1ca, Il17c, Frmd6, Setd5, Sgsh, Gm28036, Pou2f2, Mrpl32,
Rtca, Rap2a, Ehd4, Spag4, Cnbp, Psmd12, Zfp652, Kars1, Gm10720, Suds3, Pxmp4, Iqgap2, Tmcc2, Asap3, Hdac10, Dnajc7, Abcb4, Bloc1s5, Cbx5, Elavl1, Eid1, Phlda3, Sde2, Apc2, Prss36,
Exosc1, Kctd11, Lgals3, Lsm7, Alg6, Prpf8, Mcts2, Gm10762, Met, Ccdc112, Pip4k2a, Adam10, Gng5, Rnf145, Dnph1, Socs2, Anxa3, Caprin1, Scd1, Col18a1, Mc5r, Arhgef12, Il22ra1, Hivep1, Zdhhc20,
Cdt1, Arl6ip1, Rab1a, Ndor1, Zfp407, Casz1, Cdc73, Pafah1b2, Bnip3l, Homer1, Ttll1, Lsm1, Nmt1, Smdt1, Syt7, Laptm4a, Slc26a2, Naa35, Idh3b, Mrpl30, Ubfd1, Purb, Inppl1, Set, Hdlbp,
Idh2, Rab1b, Gm20517, C2cd2l, Clcn6, Supt3, Krtcap3, Wdr31, Klhl11, Zfhx2, Farp2, Ginm1, Tnrc6c, Troap, Ptrh1, Stradb, Rest, Cdkn2d, Cbfa2t2, Ccdc9b, Dad1, Nub1, Rgs9bp, Tra2a, Brwd1,
Kmt5a, Sptb, Ugdh, Lmbr1, Myo6, Pidd1, Dync1h1, Tomm70a, Far1, Ppp4c, Ficd, Trp53bp2, Spata2l, Plagl2, Dazap1, Hyal2, Mrpl38, Brme1, Arpc2, Lefty1, Cd55, Ddah2, Mrps18a, Smad2, Rbks,
Zzef1, Ccnc, Trappc2l, Tnpo1, Cyld, Bag2, Ankrd40, Pigu, Csnk1d, Poc1a, Phf3, Ube2k, Zfp771, Erbb3, Kdg4, Enkd1, Fam221a, Haus8, Eri1, Gns, Taf1, Trim36, Cnot8, Smyd5, Nxpe3,
Synj1, Otud1, Lnpep, Pkdcc, Taf8, Ifngr1, Mrpl49, Atn1, Nlgn2, Ctsd, Plekha8, Dazap2, Cyrib, Ripk2, Stx16, Tle4, Celf6, Atp6v1a, Flot1, Pitpnc1, Rpl4, Trex1, Gorasp2, Pacs1, Armc7,
Psap, Taf4b, Rpain, Fbxo46, Cops6, Odad1, Rbm5, Slc41a3, Bod1l, Ylpm1, Slc29a2, Rreb1, Irak2, Lipt1, Faf1, Styx, Snx27, Zbtb5, Kdsr, St3gal3, Pold1, Fosl2, Fcho2, Otud7b, Rbm48,
Phf5a, Pym1, Pcnt, Tsnaxip1, St3gal4, Mrm1, Eloa, A930002H24Rik, Med18, Rfc2, F2r, E4f1, Zbtb46, Ninj1, Ik, Kpna7, Mrps27, Inpp5f, Eef1a1, Col11a2, Cited4, Aldh7a1, Adck5, Mttp, Poli,
Trak2, Hnrnpu, Megf9, Lman1l, Arhgdig, Arvcf, Snx18, Fig4, Rspry1, Snx22, Fus, Gart, Cmc1, Castor1, Birc6, Chst14, Eif5a, Hoxc6, Zfp661, Hmgxb4, Abhd10, Aspa, Apeh, Ankrd35, Rft1,
Ube3b, Dnajb4, Odf2l, Cox15, Slx4ip, Cep192, Endov, Polr1c, Tox4, Apoh, Zswim4, Zfp384, Pet117, Eif4a3, Phf8, Parp3, Pnrc1, Sgf29, Ripor3, Ist1, Ctdp1, Tcf7l2, Zdhhc3, Fdx1, Macir,
Fbxl6, Cnih4, Ccdc38, Txndc17, Mllt10, Spcs3, Mrps34, Itgb7, Atic, Gabpa, Dhrs11, S100a1, Mrpl9, Kin, Gcc1, Klf16, Setbp1, Nars1, Tpmt, Stard3nl, Qdpr, Vwa5b2, Entrep3, E2f8, Gid8,
Mrps5, Zfp414, Gnai2, Dicer1, Zbtb43, Pals1, Cit, Timm13, Ap1g1, Icam5, Abcg4, Rnf34, Csnk1e, Ldlr, Usp14, Cbarp, Foxo4, Gtpbp4, Bbc3, Axin1, Ppib, Ascc1, Pdp2, Dpm1, Smg9,
Srr, Dlgap4, Rhof, Armc8, Dstyk, Sec11c, Lonrf1, Mrpl14, Skic8, Stk40, Atf3, Dapk3, Uevld, Tchp, Rhebl1, Ralgapb, Ccdc188, Eif2ak1, Pih1d1, Krit1, Ldlrap1, Brox, Dhrs1, Parp2, Stk36,
Ubn2, Abcb6, Dhx35, Glt8d1, Trim59, Mynn, Tal1, Git1, Napa, Engase, Nars2, Mipol1, Cbfb, Ralb, Med13, Trim3, Zfp672, Pip5k1c, Rps16, Hacd2, Zfyve1, Tmem208, Speg, Surf6, Tmem106b,
Ifrd2, Bcl9, Lsm10, Mycl, Mpv17l, Gypc, Ppox, Brms1, Micu1, H1f1, Rabif, Epor, Dyrk2, Zfp266, Seh1l, Inafm2, Kank2, Ift88, Bloc1s1, Arhgap19, Clasp1, Gys1, Mars2, Tle3, Oser1,
Cad, Slc6a6, Alyref, Lyst, Atp5f1a, Gm5475, Xrn1, Foxj3, Gcn1, Rasd1, Gadd45b, Hmgcl, Spc24, Copz2, Zbtb4, Rabep2, Cd320, Elf1, H2bc4, Pcbp4, Cdkn3, Ilf2, Selenon, Hipk4, Eef1b2,
Med26, Wbp1l, Slc39a8, Naaa, Nrxn2, Rusc1, Dtd1, Mogat2, Actr2, Slc35e3, Polr1d, Usp16, Ripk1, Zfp36, Stoml1, Setx, Asb7, Znhit3, Tab2, Patl1, Erbin, Ccm2, Cstf1, Shf, Aprt,
Ecpas, Ccdc137, Klc3, Des, Acadl, Flna, AA474408, Necap2, Rsph3b, Aasdh, Prkrip1, Dnai1, Isca2, Tm9sf1, Tbc1d20, Sec24a, Echdc2, Kif18b, Ddit4, Eogt, Ogfod2, Snx32, Denr, Rev3l, Ggps1,
Trub2, Rmdn3, Ubxn2a, Zeb1, Polr1b, Insr, Usp34, Lrriq4, Prickle4, Evpl, Cdc34, Rbm33, Ap3m1, Epb41l5, Rusf1, Meig1, Vps29, Smad5, Naxe, Baz1b, Flii, Gmip, Ank2, Rpusd1, Ccdc134,
Btg1, Sptlc2, Lyset, H1f4, Cdkn2aip, Rbm38, Taz, Usp49, Meaf6, Kifbp, Cd47, Ahrr, Eif4enif1, Por, Klhl12, Map1lc3b, Prrt1b, Pde4a, Rnf216, Dido1, Ado, Avl9, Diras1, Plpp5, Etfdh,
Pak1ip1, Acadm, Capzb, Xkr8, Trap1, Ptms, Id3, Tsga10, Tacc1, Hnrnph1, Gclm, Tusc2, Snrnp70, Zfp276, Usp8, Nfyb, Carmil1, Tmem45b, Dgkd, Cd81, Ercc6l2, Faap100, Alyref2, Mapk6, Pltp,
Crkl, Bicdl1, Galnt6, Polk, Parvb, Arf6, Txnip, Anxa6, Ncapd2, Irf1, Mmgt2, Ptp4a3, Phip, Emc3, Hyi, Tia1, Hspa4, Depdc5, Ndrg1, Mcm6, Atp5mc1, Larp1b, Banp, Tmem116, E2f3,
Mia2, Naa12, Acadsb, Map3k1, Sdhaf2, Btf3, 4930503L19Rik, Padi6, Ppm1m, Smurf2, Nsun5, Lmna, Cdk1, Galt, Limk2, Ddi2, Slc20a1, Ccdc12, Tspan17, Dda1, Ino80, Ank, Pfn1, Myl12b, Impa2,
Mgat1, Slc25a32, Anxa8, Ep400, Acbd3, Psmg2, Crb2, Nemp2, Memo1, Klhl30, Nfkbiz, Ctnna1, Eci2, Pinx1, Spc25, Mideas, Thada, Pea15a, Ankrd13a, Rnf6, Shq1, Scrn3, Tuba1c, Chchd2l2, Slc33a1,
Marchf8, Nsrp1, Susd2, Xtbd1, Ube2o, Sfswap, Arrdc3, H3-3a, Itch, Ctdsp2, Tpr, Inafm1, Bap1, Herpud2, E2f7, Cflar, Golt1b, Rpia, Wdfy2, Rgs9, Gnb1, Kbtbd3, Rars1, Fip1l1, Dnajc3,
Spsb3, Armc2, Ftl1, Nup133, Cnot10, Sh3d19, Usp1, Isg20, Ube2q1, Mall, Ppfibp1, Syce2, Stag3, Frmd8, Taf6l, Ahdc1, Pcm1, Nudt9, Diaph1, Spag9, Cdk8, Gtf3a, Nampt, Snw1, Wdr81,
Pear1, Setd3, Wnt10b, Anapc13, Aspscr1, Cs, Camkmt, Cks2, Gsto1, Wapl, Reln, Sntb2, Hsp90b1, Gpatch1, Cenpf, Camsap2, Bckdha, Hectd2, Ube2c, Nop9, Pigp, Atp5pb, Prrc1, Usp36, Cpd,
Sbno1, Atg2a, Nfic, Bax, Ankrd24, Tpi1, Pik3cd, Tubg1, Rnf152, Abhd5, Adm2, Nutf2, Mrpl13, Galk2, D2hgdh, Pan3, Bcat2, Usp42, Psma2, Mea1, Ifnar1, Cep63, Serbp1, Entpd1, Appbp2,
Ccnt2, Map2k3, Cfl1, Phactr4, Rhbdl1, Appl2, Lsm12, Mrps7, Moap1, Pcca, Slc25a11, Gabrr2, Tbx4, Sema4b, Nyap1, Ttbk2, Arfip1, Mydgf, Lacc1, Rnf103, Sh3gl1, Sec11a, Rnf24, Zc3h4, Yeats4,
Cep290, Ccdc127, Mff, Alkbh4, Slc72a1, Srsf5, Zcrb1, Dnajc13, Mast4, Mt2, Eea1, Spop, Mastl, Mak, Pip5k1b, Rhobtb1, Usp28, Pygl, Oxnad1, Ppp1r16a, Itga9, Zbed4, Taf5, Zfr, Gna13,
Zfp28, Nckap1, Cep19, Adcy9, Urb2, Snrnp27, Ttc4, Alkbh3, Pik3r1, Gdpgp1, Gpr160, Mtmr14, Aste1, Actr6, Yipf2, Cggbp1, Atp5f1d, Syngr3, Myo9a, Tnfaip3, Anp32e, Usp35, Ggta1, Plekhf2, Pcna,
Gtf2h2, Myo18a, Add1, Ccdc77, Rpa3, Zscan12, Ppp1r3f, Has2, Dync1li1, Stk39, Hmgcs1, Gstm5, Nnt, Dhx40, Fbxo24, Srsf10, Tmem237, Rcor1, Atp6v0c, Rasal1, Plekhm3, Cdk17, Ptbp1, Cntnap1, Arpc1a,
Micall2, Pabir2, Tgds, Mpnd, Ift172, Ctnnal1, Mark2, Catsperg1, Ttc21a, Osbpl2, Rwdd2b, Srbd1, Snx21, Tom1, Msl1, Wdr53, Midn, Zscan21, Mrpl17, Brd10, Drc5, Katnb1, Rps17, Pold2, Ccne1,
Snrnp48, Paqr3, Mtf2, Pm20d2, Tstd2, Pprc1, Atg5, Taf4, Rogdi, Miga1, Ercc3, Cdk9, Aff4, Kifc5b, Senp7, Slc25a25, Def8, Suco, Tbpl1, Ltbp1, Stim2, Ints1, Mib1, Gan, Afg1l,
Pofut4, Lamtor2, Rps13, Mylk3, Ube2t, Ptgir, Crot, Alg2, Tradd, Dnaja2, Bahd1, Tomm34, Slc30a5, Pagr1a, Lrch4, Dnajc5, Cdk13, Fam219a, Hk2, Atxn2l, Eif3d, Tmem263, Gmfg, Gm21981, Rgl2,
Nedd4, Ppp1r15b, Uqcrfs1, Ccdc171, Faap20, Phf7, Rhd, Gtf2a2, Agrn, Ptges3, Csgalnact2, Tbca, Coq3, Cfap20, Osbpl7, Tmf1, Txnl4a, Grb10, Nfya, Scube2, Ralgps2, Abcf3, Gm26620, Zfand4, Ing5,
Harbi1, Slc38a12, Idh3g, Aldh18a1, Golm1, Paip2b, Fiz1, Psme3, Hbb-b2, Hexim1, Rab3gap2, Pphln1, Dnaja1, Rb1, Tomm40, Pros1, Ccnyl1, Zbtb7b, Clcn3, Orai1, Smndc1, 4930535I16Rik, Sart3, Pnpla7, Chd8,
Hmces, Abca17, Fam169a, Cdc42, Sart1, Rbm15, Rheb, Zfp646, Smpd1, Imp4, Ice1, Vps18, Pbx3, Phc3, Adgrg1, Slc35b1, Zfp217, Slc29a3, Zfp408, Htatsf1, Dnaaf19, Pdcd6, Tbkbp1, Ddx20, Dusp1,
Inhca, Rhpn2, Plec, Vat1, Capza2, Rwdd3, Nme3, Msn, Aqr, Psma6, Arfgap3, Zbtb45, Mrps24, Gmppb, Ccnd3, Lrrc46, Nopchap1, Pex13, Iqcg, Cntrl, Galr3, Usp3, Tmprss5, Arf2, Vkorc1,
Nek11, Calcoco2, Smg6, Cramp1, Fem1b, Kpnb1, Fahd1, Plcg1, Rsrp1, Hif1an, Med20, Coa5, Slc5a6, Slc12a7, Zfp7, Eif2a, Ak7, Suz12, Timmdc1, Pank2, Sec62, Neil3, Rps3, Pigx, Hpf1,
Cenpp, Smim1, Rtn4ip1, Mrps33, Atp6v1d, Gm28043, Npr2, Ndufc1, Adi1, Shb, Zkscan6, Rela, Ctnna3, Qpctl, Fau, Cln5, Il34, Tmx3, Ppih, Ankrd13c, Nisch, Gpbp1l1, Atl2, Vrk1, Tmem203,
Lhx3, Ric1, Adnp2, Gga3, Cebpzos, Noc3l, Gm10300, Hspbap1, Rhoa, Mcu, Dhcr24, Katnip, Slc35d1, Pcmt1, Tuft1, Pgf, Mtr, Dhx15, Cdc6, Bbs10, Foxh1, Ppp1r12b, Usp37, Mtfmt, Mettl17,
Oard1, Nus1, Nt5dc1, Il12b, Pabpc1, Tab3, Cmas, Bach1, Msh6, Tfrc, Polg2, Mfn1, Socs6, Vps37a, Mbip, Pick1, Pgam1, Psmc3, Il4ra, Mta3, Map3k12, Vamp8, Cfap57, Abhd15, Gata1,
Cand1, Cox18, Tinf2, Nabp2, Zc2hc1c, Itgb1, Junb, Cmc4, Ung, Abca3, Tmem167, Arl2bp, Nek3, Epc1, Dnttip1, Dmxl1, H2ac18, Nf2, Scrib, Ywhae, Grip2, 9130213A22Rik, Abcf2, Ubqln2, Kansl3,
Zfpl1, Acaa2, Cnot7, Nmrk1, Ppp1r10, Rnft1, Brf1, Ccdc73, Hus1, Alg12, Aldh3b1, Gm43552, Zfp729b, Cyc1, Ubxn6, Psmd1, Ptp4a2, Ankrd9, Usp32, Zc3hav1, Kat6a, Hivep2, Afg3l2, Jade3, Gpsm2,
Lama2, Elmo3, Hsd11b2, Otud5, Epc2, Lrig1, Septin6, Dele1, Vcp, Mettl27, Asnsd1, Immp2l, Arid5a, Tuba1b, Slbp, Mtfr1, Slfn14, Tbc1d24, Adnp, Plekhg5, Arhgef1, Dhx30, Iqank1, Alkbh2, Heca,
Gtf2a1, Trpv2, Atp1b3, Ark2n, Dcaf8, H3c1, Mmp11, Mis18a, Hirip3, Dpf3, Msl2, Nelfa, Ext2, Slc1a5, Arsg, Sar1a, Ccng2, Lmo4, Acacb, Fyttd1, Npepl1, Cdkn1a, Akap8, Smarcc1, Col19a1,
Ppp1r37, Clta, Cops5, Nagk, Ak9, Myorg, Metap2, Rdh5, Ptpn23, Pop7, Abhd14a, Zfp438, Nomo1, Cd59a, Nmt2, Efnb2, Smim14, Comt, Ppat, Arhgap21, Sik3, Itpripl1, Cox5a, Snx2, Chmp7,
Eif4ebp1, Ndufs6, St6galnac6, Hnrnpab, Xrcc4, Eef2, Ephb4, Blvra, Ucp2, Npm1, Msh3, Pemt, Ramacl, Prdm4, Lin7b, Saraf, Nubp2, Wdr12, Top1mt, Dph3, Ddb2, Naa16, Tmsb10, Mrps12, Ccdc59,
Mrpl21, Fhl4, B2m, Pcgf3, Mapk1, P4ha1, Nt5c3b, Zfp622, Fabp5, Dis3l, Ncoa2, Smo, Wwp1, Plod3, Cadm3, Phf20, Rnf10, Zfp597, Strada, Pitx3, Snx19, Slc25a15, Ccdc71, Wsb1, Tceanc,
Heatr5a, Lag3, Mrpl45, Phlpp1, Hgs, Cd99l2, Abca7, Abcd4, Tfap4, Zfp687, Ak3, Pigt, Osgepl1, Eme2, Mtx1, Ccdc117, Slmap, Nbeal2, Zfc3h1, Prdm1, Polr3h, Mex3c, Tigd5, Actr1a, Bcl2l12,
Tppp, Krabd3, Mvk, Opn3, Lfng, Ezr, Lsm3, Eci1, C1qtnf6, Rprd1b, Spem1, Rpl19, Aagab, Kcnk7, Stim1, Ifnar2, Trim56, Prdx3, Vrk3, Wdr25, Zfp668, Arih1, Abl1, Ate1, Senp1,
Emc9, Entpd7, Drc10, Acap1, Ap1s2, Mrpl33, Trim2, Zdhhc16, Acin1, Stt3a, Rab43, Ydjc, Plaa, Orai3, Gpn3, Ptpa, Ash1l, Hmbox1, Ctbp1, Slc7a6os, Maea, Gm9903, Kdm1a, Wdr43, Coxfa4l2,
Lancl2, Lzts2, Armc9, Nop2, Mybl2, Spag5, Gng13, Bola3, Acss2, Crlf1, Zswim9, Zfp473, Rpl41, Rpl26, Copb2, Arrdc1, Ccnh, Ccnl2, Plk3, Trmt61a, Sertad3, Tcp11, Rps12, Xpo7, Poc1b,
Ptk2, Ppp5c, Bak1, Pex1, Ovca2, Sdf2l1, Igsf8, Gm26965, Zfp207, Tspan32, Mospd3, Tbc1d10c, Pak4, Oma1, Cul4b, Dnaaf1, Sgtb, Mkrn1, Usp25, Mrpl57, Eps15l1, Prxl2b, Rrp15, Gpbp1, Grhl1,
Kansl2, Msantd2, Fbxo8, Rfx2, Usp53, Ece1, Abl2, Mtcp1, Cfap36, Snca, Dusp7, Uchl5, Gtf2h1, Cdca2, Hltf, Mdn1, Pja2, Bsg, Sf1, Ccdc85b, Ankrd52, Specc1, Nsl1, Oaz1, Cacnb2,
Fnip1, Xiap, Dyrk1b, Cacybp, Zcchc10, Drc3, Ankle2, Mcm7, Ube3a, Glyr1, Mrpl54, Ranbp2, Zer1, Sirt7, Cct2, Limd1, Rps10, Foxp4, Son, Ddx6, Ndufa12, Srebf1, Nuf2, Naa60, Acaa1a,
Cul4a, Pir, Fbxo2, Vps9d1, Cish, Clcc1, Klf11, Ube2d3, Foxo3, Pkd2l2, Psmd11, Zfp655, Mfsd2b, Tpk1, Uqcrc1, Surf4, Larp4b, Tirap, Atf5, Ggct, Vma22, Tapt1, Mrpl58, Irs2, Arhgap11a,
Dcaf6, Ddost, Hspa5, Apoo, Pim2, Dnajb2, Api5, Ccdc126, Nup85, Tom1l2, Fam76b, Tubb5, Sec61a1, Tle2, Pycr3, Chd1, Ltc4s, Ewsr1, Plpp2, Prss16, Mthfr, Brms1l, Tbc1d1, Chchd7, Tlcd2,
Sgo1, Syngr4, Rc3h1, Sgk3, Tmem256, Oas3, Pkhd1l1, Serinc3, Zfp87, Taf13, Rad23b, Impa1, Trappc10, Prxl2c, Ano10, Eps15, Angel1, Cap1, Cdc42bpa, Ift52, Lman1, Gtf2h5, Atf2, Fgfrl1, Lamtor1,
Pknox1, Fra10ac1, Ssu72, Polr2l, Smap2, Pomp, Ptdss2, Syvn1, Nsdhl, Hipk3, Celf3, Cyb5r3, Syncrip, B3galt6, Srl, Carf, Vps54, Tgfbrap1, Vdac1, Srsf7, Fbxl8, Erlec1, Ndufab1, Hsbp1, Rsrc2,
Cirsr, Coq4, Tsc1, Sh3bp2, Ago2, Ccdc88a, Oga, Usp18, Wbp4, Slc25a20, Senp8, Telo2, Fam193a, Dut, Rasa2, Orc6, Tmem170, Tmem120a, Esyt2, Crebrf, Sars1, Gm9949, Zc3h6, Gng2, Aida,
Nme1, Eef2kmt, Slc48a1, Trim7, Unc45a, Slc75a1, Dhh, Pgm2l1, Nr2c2, Uqcr11, Pcf11, Mfge8, Ube2r2, Serinc1, Nras, Ythdc1, R3hcc1l, Urod, Cacul1, Cenpm, Vapb, Stau1, Atp6v0e, Tbc1d10b, Actg1,
Lrif1, Manf, Tmem192, Racgap1, Pon3, Calm3, Mitd1, Mpv17l2, Neu3, Ppil1, Taldo1, Kat8, Ufl1, 2810408A11Rik, Nrgn, Ccna2, Mymx, Pcdh1, Tob2, Usp19, Ak6, Tmem126b, Cuta, Arf4, Pcnp,
Vcl, Ywhah, Chd6, Xpnpep1, Sharpin, Rffl, Tspo, Rbm42, Pdzd7, Adap1, Plpp1, 9430015G10Rik, Cbln1, Mlx, Ddx41, Pdia4, Nup93, Smcr8, Sar1b, Slx4, Tardbp, Cant1, Glg1, Tmem50a, Arhgap45,
Cyfip1, Nsmf, Ppif, 2410002F23Rik, Zfp148, Slc12a4, Urgcp, Glrx2, Tec, Fbxo43, Eml2, Pex5, Bcl9l, Hk1, Cpox, Ndufv2, Rps11, Birc2, Hscb, Abcd1, Tpm1, Zfp36l2, Pccb, Asb6, Selenoo,
Sfr1, Actn4, Cd151, Krcc1, Ostm1, Tor1b, Tceanc2, Polr2b, Nasp, Creb3, Cnnm3, Dnm3, Lrp4, Anapc4, Eif1, Bbip1, Hnrnpll, Wac, Neu1, Aip, Pmm1, Ctsb, Arid1a, Gm28047, Eno3,
Slc25a44, Atg4b, Ippk, Mtg2, Srp9, Usp27x, Sephs2, Rab33b, Phlda2, Gins2, Dync1li2, Gm20422, Med19, Keap1, B4galt2, Armh3, Jak2, Nup35, P2ry1, Hipk1, Fam161a, Pgap2, H4c1, Ggnbp2, Foxp2,
Fam174c, Gnb2, Napepld, Hmgb1, Rbm26, Armc6, Bgn, Chmp1a, Bud31, Cnst, Arl6ip6, Utp11, Adamtsl5, Sin3b, Pum3, Iscu, Gm27021, Prkca, Crls1, Rhoq, Rhob, Aqp3, Bptf, Igsf3, Esrp2,
Tpst2, Fkbp3, Slc25a12, Spcs1, Slc61a1, Bcl7a, Hddc2, Exoc6, Marveld1, Coa7, Psip1, Ndufb6, Golph3, Tomm7, Spcs2, Iqch, Purg, Stag1, Acmsd, Septin2, Tacc3, Rtf2, Rnf220, Use1, Elp4,
Jpt1, Aarsd1, Oxsr1, Rpl9, Fan1, Shisa4, Saxo6, Arl1, Ndufa11, Hint1, Hnrnpa1, Mpp7, Hcn3, Hat1, Prune1, Eri3, Ints14, Smarca5, Maff, Otub1, Mlh1, Rpn2, Mapre2, Cxxc1, Sdf4,
Chmp3, Traf7, Rac3, Nop58, Tbl1x, Cbfa2t3, Hbb-bh2, Cyren, Sertad1, Ubiad1, Serf2, Narf, Thap2, Mvb12a, Gm20521, Npat, Rpl23, Brap, Atf7, Mysm1, Abcc3, Taf1d, R3hdm2, Inpp5e, Dhx9,
Hnrnpd, Bcl10, Ctsl, Cenpv, Ivns1abp, Cnep1r1, Ppa2, Pabpn1, Lancl1, Usp15, Catsper2, Ppp1cc, Bst2, Fmr1, Gpr75, Mrpl41, Spire2, Kel, Cpeb3, Rbm6, Coro1c, Zc3h12a, Pdhb, Loxl3, Mettl3,
Edem3, Hmgcr, Gabarap, Invs, Hint2, Zcchc7, Tcirg1, Tpt1, Rab8a, Gamt, Polr3k, Cbln3, Vamp5, Eif2b4, Plscr3, Wrap53, Cdk5rap3, Erg28, Tmed1, Zfp788, Dap3, Chchd4, Ubald1, Rad1, Fancf,
Larp4, Cep250, Psrc1, Usf1, Kdelr1, Crlf3, Btbd8, Trpc4ap, Acot13, Egr1, Rps21, Ppme1, Fbxl9, Nsfl1c, Foxo1, Tbl1xr1, Tent4a, Pacc1, Fzr1, Podxl, Dnase1l1, Mfsd11, Ddit3, Wbp2nl, Atm
